Organism: Homo sapiens
Source: Gene Ontology annotations
Aspect: biological process
Evidence codes: IBA biological aspect of ancestor; IMP mutant phenotype

Genes annotated directly (3):
- CAMSAP3 (calmodulin regulated spectrin associated protein family member 3): involved in, IMP PMID:19041755
- KIFC3 (kinesin family member C3): involved in, IMP PMID:19041755
- PLEKHA7 (pleckstrin homology domain containing A7): involved in, IMP PMID:19041755; IBA

GO term: zonula adherens maintenance
Maintaining the zonula adherens junction, the cell-cell adherens junction formed near the apex of epithelial cells.
Identifier: GO:0045218
Parent terms: is a adherens junction maintenance
